GO term: canonical glycolysis
Species: Candida albicans SC5314
Database: Gene Ontology annotations
Description: The glycolytic process that begins with the conversion of glucose to glucose-6-phosphate by glucokinase activity. Glycolytic processes are the chemical reactions and pathways resulting in the breakdown of a carbohydrate into pyruvate, with the concomitant production of a small amount of ATP.
Identifier: GO:0061621
Parent terms: is a glucose catabolic process; is a glycolytic process through glucose-6-phosphate
Aspect: biological process
Evidence codes: IBA biological aspect of ancestor; IEA electronic annotation

Genes annotated directly (2):
- CDC19 (pyruvate kinase): acts upstream of or within, IEA
- TPI1 (triose-phosphate isomerase): acts upstream of or within, IEA

Genes annotated directly: involved in, IBA (4):
- GPM1 (phosphoglycerate mutase)
- GPM2 (Gpm2p)
- PFK1 (6-phosphofructokinase subunit alpha)
- PFK2 (6-phosphofructokinase subunit beta)
